G alpha q pathway
Homo sapiens, Enrichr library BioPlanet 2019

Set type: genes taking part in a curated pathway
Resource: https://tripod.nih.gov/bioplanet/

Genes (70):
PLD2, AKT1, ORAI1, PRKCZ, IKBKG, RGS7, RGS12, IKBKB, PRKCA, PLD3, RGS4, RGS8, GRK7, RGS20, PRKCQ, ITPR1, RGS3, RGS14, RGS16, AVPR1B, ITPR3, NFKBIA, PRKCI, RGS1, AKT3,
GRK5, RGS10, RGS6, NFKB2, PIK3CB, PRKCH, RGS9, RGS11, ADRA1A, IKBKE, GRK1, GNAQ, PLD1, AVPR1A, PLD5, AGTR1, RGS13, FZD4, RGS18, PLD4, RGS19, AKT2, PLCB2, RGS17, GRK4,
RGS5, GRK6, NFKB1, PRKCG, RGS2, SLC9B1, PLD6, PHKA2, PRKCB, SLC9B2, PRKCD, PDPK1, ADRA1D, RGS21, ITPR2, ADRA1B, PRKCE, AVPR2, RGS22, ARR3
